Structure: ABprppaapa
Species: Caenorhabditis elegans
Database: WormBase anatomy annotations
Description: embryonic cell
Identifier: WBbt:0006079
Parent terms: is a embryonic cell

Genes expressed here (4):
- elt-6 (Transcription factor elt-6): WBPaper00004833
- hcp-3 (Histone H3-like centromeric protein hcp-3): enriched, WBPaper00061340 | uncertain, WBPaper00005281
- ten-1 (EGF-like domain-containing protein;Teneurin-1;Tox-GHH domain-containing protein): WBPaper00025239
- egl-18 (Putative transcription factor egl-18): WBPaper00004833

Genes expressed here: enriched, WBPaper00061340 (298):
nosr-1, hda-2, T04D1.2, H09G03.1, met-1, C03C10.2, wrm-1, jmjd-3.2, ceh-44, R166.3, Y11D7A.19, unc-6, sas-1, lin-52, Y17G9B.2, fbxb-106, ces-1, fubl-3, sto-1, cdc-26, thk-1, rsa-2, lgc-27, erl-1, F26F4.6,
lim-6, Y37H2A.1, efn-2, W10D9.1, R04E5.9, lido-7, C40A11.2, C32B5.18, sld-5, T16A1.10, ntl-9, cpn-1, fbxb-42, ZK1290.11, H06I04.5, cpf-1, ltd-1, fbxb-93, Y17G9B.11, zag-1, gem-4, lem-3, mnk-1, mom-4, atg-9,
zip-7, F02D8.4, suf-1, mix-1, ncam-1, hil-3, Y23H5A.2, F07A5.4, Y95D11A.3, zen-4, C01A2.1, pen-2, cank-26, K11D12.12, fezf-1, tag-342, B0432.10, F22B8.7, slx-1, T11B7.2, snpc-3.4, Y17G9B.8, hpo-12, C24H12.2, C40A11.6,
inx-19, rsf-1, adt-1, hex-2, inx-2, Y17G7B.21, egl-1, T28B8.1, ccep-135, F07E5.4, enee-1, egl-44, let-504, gon-4, fbxb-37, F44F4.15, fbxb-77, F45E4.6, gogo-1, chaf-1, rnr-2, C06E1.1, epg-7, metl-9, mis-12,
T01G5.8, ins-3, R166.2, F40G9.6, T24C4.2, cav-1, C06E7.4, fbxc-53, mig-13, fcd-2, F08G12.1, kbp-2, tsct-2, F59E12.1, T22B7.4, C08F1.10, R04F11.3, fbxb-8, htz-1, sorf-1, ugt-50, tads-1, F56A8.4, hpo-40, lin-35,
EEED8.15, Y47G6A.31, F56A8.5, magu-3, F23B12.4, pph-6, ztf-11, C40A11.4, R04A9.9, skr-21, skr-19, tcl-2, Y69A2AR.32, cdh-3, egl-46, pab-2, pmp-3, his-24, Y45G5AM.7, mrp-5, pqn-59, cyb-2.2, skr-20, acp-1, fbxb-100,
W01C8.5, klp-19, unc-33, cgef-1, C24H12.1, Y45G5AM.5, F53H1.4, B0285.3, nop-1, sea-2, fbxc-25, ify-1, fbxb-88, flh-3, sax-3, C07E3.8, R04A9.7, cyn-13, sap-49, Y71F9AL.6, mnr-1, Y94H6A.3, F40G9.15, C34F6.5, C02B10.3,
M01D1.12, hasp-1, cyb-1, hst-2, fsn-1, fbxb-107, T25E12.6, fbxb-66, ltah-1.2, K07C5.13, T24G10.2, unc-75, C03C10.5, hil-2, hmg-1.2, anoh-2, gcna-1, sas-7, igcm-3, C35D10.8, ced-4, F22G12.3, swsn-9, K11G9.5, zipt-3,
bath-38, igcm-4, spdl-1, hst-3.2, ska-3, hlh-14, lin-11, cdk-11.2, C42C1.12, hpl-2, C33E10.1, C46C11.4, ZK1248.19, hmg-1.1, gpa-9, ccb-2, atz-1, dmd-5, fbxb-67, F15A4.2, T05B11.7, cdk-1, cnd-1, knl-2, swsn-6,
F02E9.10, F32E10.5, ZK1127.3, scc-3, Y51H7C.15, srxa-15, dgn-1, madd-2, sas-5, T28C6.11, F48E3.6, plrg-1, cutl-18, C43D7.8, ins-2, ham-1, W04A8.1, F13H10.9, Y51H4A.1, R11H6.2, F26F4.8, pri-2, pir-1, C09G4.4, F13A7.14,
his-30, npp-16, eor-1, tag-52, cec-5, Y47D3A.1, fbxb-76, rpn-11, sys-1, gpa-8, W04A8.3, let-418, C42C1.8, his-29, npp-26, fbxb-35, sgo-1, fat-4, fbxc-19, Y71F9AL.7, ceh-27, phf-5, attf-2, C08F1.6, Y75B8A.18,
cam-1, fbxb-45, T05F1.4, lact-7, air-2, cest-34, nyn-2, vit-1, col-118, K01A6.5, B0432.8, pop-1, nse-4, arrd-1, T08B6.1, hrpa-1, ctf-18, csn-1, snrp-40.1, secs-1, toca-1, bra-1, fbxb-108
